Organism: Mus musculus
Source: Rat Genome Database disease ontology annotations
Further genes annotated only to more specific terms: 1711
Evidence codes: EXP inferred from experiment; IAGP association of genotype and phenotype; IEP expression pattern; IMP mutant phenotype; ISO sequence orthology

Genes annotated directly (81):
- Abcc4 (ATP-binding cassette, sub-family C member 4): ISO from CTD PMID:29382564
- Aff4 (AF4/FMR2 family, member 4): ISO from CTD PMID:25730767
- Agt (angiotensinogen): ISO from CTD PMID:22982863
- Apbb2 (amyloid beta precursor protein binding family B member 2): severity, ISO PMID:23384821
- Apoc3 (apolipoprotein C-III): ISO PMID:19424489
- Apoe (apolipoprotein E): ISO from CTD PMID:18239197
- App (amyloid beta precursor protein): ISO from CTD PMID:17406652; ISO PMID:17536186; ISO PMID:19101630
- Bche (butyrylcholinesterase): ISO from CTD PMID:12003252
- Bdnf (brain derived neurotrophic factor): ISO PMID:23517654 | treatment, ISO PMID:22948091
- Capn2 (calpain 2): ISO from CTD PMID:31672664
- Cartpt (CART prepropeptide): ISO PMID:30825582
- Cdk5r1 (cyclin dependent kinase 5, regulatory subunit 1): ISO from CTD PMID:17581637
- Chrna7 (cholinergic receptor, nicotinic, alpha polypeptide 7): ameliorates, ISO PMID:19158670
- Cnr1 (cannabinoid receptor 1): ISO from CTD PMID:29294249
- Comt (catechol-O-methyltransferase): IAGP from MouseDO; ISO from CTD PMID:17123785 | severity, ISO PMID:16542182 | susceptibility, ISO PMID:31301644
- Crh (corticotropin releasing hormone): ISO from CTD PMID:16039799
- Crnde (colorectal neoplasia differentially expressed, non-protein coding): ISO from CTD PMID:36263453
- Csf3 (colony stimulating factor 3 (granulocyte)): treatment, ISO PMID:20410588
- Cyp2d22 (cytochrome P450, family 2, subfamily d, polypeptide 22): ISO from CTD PMID:20727252
- Dbn1 (drebrin 1): ISO PMID:16783169; ISO PMID:21440628
- Dmd (dystrophin, muscular dystrophy): severity, ISO PMID:24265581
- Drd2 (dopamine receptor D2): ISO from CTD PMID:19910723
- Drd3 (dopamine receptor D3): ISO from CTD PMID:15619116
- Eif2s1 (eukaryotic translation initiation factor 2, subunit 1 alpha): ISO from CTD PMID:17406652
- Ephb2 (Eph receptor B2): ISO PMID:23314923
- Epo (erythropoietin): ISO from CTD PMID:20833152
- Fgf14 (fibroblast growth factor 14): ISO from CTD PMID:26089778
- Fgf2 (fibroblast growth factor 2): ISO PMID:17955369
- Fmr1 (fragile X messenger ribonucleoprotein 1): ISO from CTD PMID:22043169
- Fosb (Fos B proto-oncogene, AP-1 transcription factor subunit): ISO from CTD PMID:24067299
- Gdi1 (GDP dissociation inhibitor 1): IMP PMID:18829665
- Gria1 (glutamate receptor, ionotropic, AMPA1 (alpha 1)): treatment, IEP PMID:23949198
- Grin1 (glutamate receptor, ionotropic, NMDA1 (zeta 1)): ISO PMID:26656067
- Grin2a (glutamate receptor, ionotropic, NMDA2A (epsilon 1)): ISO PMID:26656067
- Grin2b (glutamate receptor, ionotropic, NMDA2B (epsilon 2)): ISO PMID:26656067
- Gsk3b (glycogen synthase kinase 3 beta): ISO from CTD PMID:24634145
- Hdac2 (histone deacetylase 2): IEP PMID:22388814
- Htr2a (5-hydroxytryptamine (serotonin) receptor 2A): ISO from CTD PMID:29294249
- Htr7 (5-hydroxytryptamine (serotonin) receptor 7): ISO PMID:21558435
- Igf2 (insulin-like growth factor 2): ISO from CTD PMID:21270887
- Il4 (interleukin 4): treatment, ISO PMID:24713401
- Ins2 (insulin II): ISO from CTD PMID:21911655
- Irak1 (interleukin-1 receptor-associated kinase 1): treatment, ISO PMID:22277195
- Lamb2 (laminin, beta 2): ISO from CTD PMID:30226399
- Lamp2 (lysosomal-associated membrane protein 2): ISO PMID:29720683
- Lepr (leptin receptor): ISO from CTD PMID:35192202
- Maoa (monoamine oxidase A): ISO from CTD PMID:24402517
- Map3k5 (mitogen-activated protein kinase kinase kinase 5): IMP PMID:24371084
- Mapk14 (mitogen-activated protein kinase 14): IMP PMID:24371084
- Mapt (microtubule-associated protein tau): ISO PMID:24335173; ISO from CTD PMID:24556215; ISO PMID:24978200; 3 more | treatment, ISO PMID:24484683
- Meg3 (maternally expressed 3): ISO from CTD PMID:35164634
- Met (met proto-oncogene, receptor tyrosine kinase): ISO from CTD PMID:20080979
- Mmp3 (matrix metallopeptidase 3): ISO PMID:22363061
- Mmp9 (matrix metallopeptidase 9): ISO PMID:22363061
- Mt1 (metallothionein 1): EXP from CTD PMID:18226494
- Mt2 (metallothionein 2): EXP from CTD PMID:18226494
- Nkain2 (Na+/K+ transporting ATPase interacting 2): sexual dimorphism, ISO PMID:34099189
- Nr0b2 (nuclear receptor subfamily 0, group B, member 2): ISO from CTD PMID:29382564
- Nr3c1 (nuclear receptor subfamily 3, group C, member 1): ISO PMID:22971526
- Ntrk2 (neurotrophic tyrosine kinase, receptor, type 2): treatment, ISO PMID:22948091
- Oip5os1 (Opa interacting protein 5, opposite strand 1): ISO from CTD PMID:36000339
- Otc (ornithine transcarbamylase): ISO from CTD PMID:8778603
- Oxtr (oxytocin receptor): ISO from CTD PMID:20347913
- Phlda1 (pleckstrin homology like domain, family A, member 1): ISO from CTD PMID:36155068
- Pink1 (PTEN induced putative kinase 1): ISO from CTD PMID:36804394
- Pparg (peroxisome proliferator activated receptor gamma): susceptibility, ISO PMID:18639367
- Prkn (parkin RBR E3 ubiquitin protein ligase): treatment, IEP PMID:28532818
- Psen1 (presenilin 1): ISO from CTD PMID:26945731
- Ptgs2 (prostaglandin-endoperoxide synthase 2): ISO from CTD PMID:12410334
- Setd7 (SET domain containing (lysine methyltransferase) 7): ISO from CTD PMID:35187972
- Slc10a2 (solute carrier family 10, member 2): ISO from CTD PMID:29382564
- Slc1a1 (solute carrier family 1 (neuronal/epithelial high affinity glutamate transporter, system Xag), member 1): ISO from CTD PMID:22575539
- Slc4a10 (solute carrier family 4, sodium bicarbonate cotransporter-like, member 10): ISO from CTD PMID:18413482
- Slc51a (solute carrier family 51, alpha subunit): ISO from CTD PMID:29382564
- Slc51b (solute carrier family 51, beta subunit): ISO from CTD PMID:29382564
- Slc6a4 (solute carrier family 6 (neurotransmitter transporter, serotonin), member 4): ISO from CTD PMID:23209555
- Smad4 (SMAD family member 4): ISO from CTD PMID:22158539
- Tsc1 (TSC complex subunit 1): ISO from CTD PMID:18067135
- Vip (vasoactive intestinal polypeptide): ISO from CTD PMID:8208360
- Wdr48 (WD repeat domain 48): ISO from CTD PMID:36047109
- Zic2 (zinc finger protein of the cerebellum 2): IMP PMID:22355535

Disease: cognitive disorder
A disease of mental health that affects cognitive functions including memory processing, perception and problem solving.
Identifier: DOID:1561
Synonyms: Clerambault syndrome; cognition disorder; Cognition Disorders; cognitive disease; Delirium, Dementia, Amnestic, Cognitive Disorders; Kandinsky Syndrome
Parent terms: is a disease of mental health
Child terms with annotated genes: X-linked female-restricted neurodegenerative disorder with Parkinsonism and cognitive impairment (1); Huntington's disease-like 2 (1); hereditary spastic paraplegia 75 (1); amnestic disorder (27); Huntington's disease (148); dementia (661); alexia (1); anxiety disorder (491); psychotic disorder (498); mood disorder (555); subacute delirium (33); LANGUAGE DELAY AND ATTENTION DEFICIT-HYPERACTIVITY DISORDER/COGNITIVE IMPAIRMENT WITH OR WITHOUT CARDIAC ARRHYTHMIA (1); Consciousness Disorders (85); Cognitive Dysfunction (503); Auditory Perceptual Disorders (2); CHOPS Syndrome (1); Cognitive Impairment with or Without Cerebellar Ataxia (1); ATAXIA, PROGRESSIVE SEIZURES, MENTAL DETERIORATION, AND HEARING LOSS (1)
